Organism: Mus musculus
Source: Gene Ontology annotations
Aspect: molecular function
Evidence codes: IEA electronic annotation

Genes annotated directly (1):
- Nudt4 (nudix hydrolase 4): enables, IEA

GO term: inositol-5-diphosphate-1,3,4,6-tetrakisphosphate diphosphatase activity
Catalysis of the reaction: 5-diphospho-1D-myo-inositol 1,3,4,6-tetrakisphosphate + H2O = 1D-myo-inositol 1,3,4,5,6-pentakisphosphate + H+ + phosphate.
Identifier: GO:0106211
Synonyms: 5-diphospho-myo-inositol 1,3,4,6-tetrakisphosphate diphosphatase activity; 5-diphosphoinositol 1,3,4,6-tetrakisphosphate diphosphatase activity; 5-PP-InsP4 activity
Parent terms: is a inositol diphosphate tetrakisphosphate diphosphatase activity
